Organism: Mus musculus
Source: TFLink, small- and large-scale evidence

Targets (1):
A930009A15Rik

Transcription factor: Kdm4d (lysine (K)-specific demethylase 4D)
